Follicular regulatory T(Tfr) cell, Blood
Homo sapiens, CellMarker 2.0

Papers: Single-cell eQTL analysis of activated T cell subsets reveals activation and cell type-dependent effects of disease-risk variants. Science immunology 2022 (PMID 35213211)
Tissue: Blood
Condition: normal

Marker genes (2):
- CTLA4 (cytotoxic T-lymphocyte associated protein 4): experiment (PMID 35213211)
- IL1R2 (interleukin 1 receptor type 2): experiment (PMID 35213211)
